Organism: Homo sapiens
Source: Harmonizome dataset Pathway Commons Protein-Protein Interactions
Set type: interacting protein
Association: protein-protein associations from low-throughput or high-throughput protein-protein interaction data
Measurement: association by data aggregation

Genes (776):
RAB10 DCTN2 PTRH2 SSR4 CNTNAP1 COX4I1 ATP5PD GNAO1 CYRIB CYB5R3 NIBAN1 MTA1 ACTN4 AP1G1 UBA7 RPL17 SCFD2 ATG7 SHC1 HSPBP1 PLIN3 MAD2L1 VIM FANCD2 PAICS
ST13 GNA13 SYNJ2BP NCKAP1L KDELR2 MAGED1 WDR77 RPN2 EFNB1 DNAJA3 HARS1 RPL15 IPO5 TMX1 NOMO1 AP3B1 KRT1 PLOD1 NCSTN WRAP73 TARS2 TUBA1A SLC25A18 XPOT LIMS1
MAPK1 CCT5 ESYT1 TIMM10 MMS19 TP53 FHL2 ERBB2 ARFGEF2 PSMD7 ZWILCH XRCC5 MYO1F C1QBP EEF1G ATP2A2 QARS TNS2 ATP1B3 PI4KA TRAP1 RPL21 CAMK2D PSMD13 RPL24
RTN3 XPO5 PTK2 SLC25A21 CHCHD6 SURF4 RPL22 FOXK2 ACTN2 EEF2 CEPT1 RFC3 CDCP1 PPP2CA GARS1 PRKCD PDHA1 ATP5F1D GTF3C5 PCBP1 S100A11 KPNA2 PTK2B PCNA TPP1
HSPA1B STOML2 CAPZA1 CSTF3 GTF3C6 ARFGEF1 STXBP2 PSMD2 RNF213 COLGALT1 NONO TOMM22 GNAS NSF HNRNPR CLPX SEC23B CUL4A HUWE1 CDC42EP1 KLC1 CYB5B TUBB4B SLC25A10 PSMC3
ATP6V1H PPP2R2A MOGS EGFR SACM1L HSPA4 MYC ERLIN2 EDC4 POLD1 POLR2H PRKACB GCN1 PRPF8 DYNC1I2 GNAL TAGLN2 PSMD1 COX6C UBE2S KIF5A PXN HAX1 TARS1 IRS4
KCTD12 OSBPL8 SSR3 DHCR7 NRDC CCT7 VARS1 GOLGA1 NDUFS3 SLC25A3 TMEM33 MAT2A BZW2 SLC25A11 BAG6 CHD4 FASTKD4 OLA1 HSP90B1 PRMT1 SF3A1 SRPRA TIMM23 SEC22B HAT1
COPA TUFM PFKL COPE CERS2 CAV1 CDIPT SLC7A5 DARS1 RPL6 NUP93 BCAR3 SFXN3 HM13 DDX6 ATP1A4 NUCLEOLIN BCAP31 LRPPRC NIPSNAP1 CBL ALYREF DNM2 EPHX1 MARS1
STUB1 COPG2 RHBDD2 IDH2 CBLB ELOB GID8 IPO9 WDR6 SLC25A13 ATP2A1 RNH1 MAX RPL8 RPLP0 FKBP8 SLC25A12 STAT3 CTNND1 SLC1A5 SLC25A19 VAT1 PSMC5 CAT KTN1
C3 CSDE1 GSTK1 AFG3L2 KHSRP SYNGR1 ATP2B4 GNAT3 BCAR1 TNPO1 ATP6V1B2 RPL18 IMMT CLN6 NCAPG SLC25A22 BAG2 FOXK1 RPL7 STAT2 HSPA5 GCDH SRSF2 VCP STYXL1
RBBP4 CAD HNRNPK OGDHL SCCPDH ECPAS PDCD6IP CHP1 PPP6C CA9 HNRNPDL ATP2B2 IRAK1 ARL8A ATP1A1 RANBP2 CANX UBD HNRNPF AARS1 ERP44 ATAD1 CCT8 EEF1B2 NDUFA8
RPSA PTP4A3 GIGYF1 SLC27A4 ACTN3 GNB3 CAPN2 RBBP7 ABHD12 RAD23A AUP1 HACD3 CARS1 GNB2 KRTCAP2 MAGED2 SUN2 BABAM2 ELMO2 CORO7 ATP1A2 PRKACA PSMC2 AP2B1 MBD3
GNA12 OPLAH ATP5F1C IKBKB XPO1 PPP2R5C EPRS1 SNRPF RPS14 CUL4B MAGEA6 CLGN WASHC5 ATP5F1A CPT2 SMC3 LYPLAL1 VAPA CYB5R1 RFT1 AP1B1 PPA2 TMEM192 AURKB TBC1D15
PNKD UBE2C SLIRP FASN PABPC3 ATP4A DAGLB GNAI3 LRRC8C HADHA SGPL1 LZTR1 ALDH2 XPO7 MTA2 RAB5IF DDB1 ACSL3 RPS7 XPO4 HNRNPD KIF5C COPG1 FANCI BTRC
ZMPSTE24 ABCD1 USP7 CCT4 NDUFAF3 YBX1 HSP90AA1 NEDD8 GTF3C3 RAB5C RAB1B CHI3L1 ARHGEF2 OGDH CSE1L SRPRB PPP2R5E RPS27 RAB11A LPCAT1 HSPA6 LMAN1 SLC2A1 ATP1A3 UFL1
SLC25A24 THOC2 DAD1 PHB2 TCP1 RPS6 ADRM1 ATP2B1 PCYOX1 PRKDC TUBAL3 RPS3A PCBP2 HSP90AB4P SLC25A1 ACOT8 EIF3I DNAJA1 NAP1L1 RPL31 CNOT11 PREB CCDC85C KRT14 SLC25A33
STT3A STIP1 POLDIP2 RPS6KA3 RPL27 ATP2A3 TRIM29 YWHAE EIF2S1 HEATR3 GTF3C1 GIMAP5 TOMM70 CARD9 TXN DNAJB1 AKAP8L DHCR24 BZW1 CTPS2 EIF3D RPL3 NOMO3 ZNG1F RRM1
HADHB PPP2R1A ACLY NCAPD3 CYRIA ADK RCN2 PELO EIF2B3 UQCRC1 MSN HSP90AB1 IARS1 GLS PABPC1 SDHA PSMD12 GNAI2 UQCRC2 HSPA8 FAR1 PPP2CB PFKP EIF3F BUB3
PDIA6 OTULINL MTHFD2 SFN SEC61A1 PPT1 H1-4 BSG CYFIP1 TUBB2B SEC61B ILKAP CCT6A ESYT2 ERGIC3 PSMD14 LMAN2 HSPB1 EPHA2 LCP1 SYNCRIP M6PR GATAD2A EMD DHRS7B
DNM3 SART3 COPB1 ATP5MF CKAP4 RAB7A KARS1 HSPD1 PEX19 ILK SFXN1 COX17 SV2A CFL1 NEK9 ARHGAP4 CCDC47 PSMD6 PLK1 DNM1 MAIP1 ACTB DNAJB11 TMED10 IPO8
SCAMP3 ALDH18A1 DHRS7 XRCC4 EIF4G1 ATXN2L TIMMDC1 ATP5PB OSGEP RPLP1 SDF4 APEH PPP2R1B DNAJC11 HSD17B12 FAM186B DNAJA4 RPS6KA1 CNOT10 COXFA4 TNPO3 LARS1 SCO2 NDUFA13 STAT1
PLAA VDAC1 TUBB6 RPL23A TRIM28 PPP6R3 AIMP1 TNFRSF14 SERPINH1 CUL1 EIF3B UBA1 DHX9 HNRNPH1 SH3BP1 MLF2 ELOC PLS1 PPP1R12A RPL4 TMED2 GRK2 VAMP3 TMPO GMPS
LAMP1 HSP90AA2P ACTG2 DNAJA2 CHCHD3 KRT17 ICAM2 DNAJC7 PHLDA3 EPHB4 SMC4 CPSF6 CNOT3 FDFT1 SLC3A2 GRB2 PABPC4 RPN1 SMARCB1 ATAD3B NDUFS1 IMPDH2 SAP18 TUBB RPL12
TM9SF2 TRAFD1 TUBB3 SERBP1 IFIH1 PRR4 YES1 HYOU1 FAF2 HEATR1 EEF1D XRCC6 MGME1 RANBP1 ABCA1 ARHGEF7 MLLT11 RPL13 RUVBL2 CLPB GFPT2 SEC63 MRPS16 GANAB CCT3
RAB6A CCDC124 PSMD11 ERLIN1 PPP1CC RPL35 ATP5PO HNRNPM GLUD1 KIF5B PSMD3 LANCL1 HSP90AA4P FAM162A CTPS1 CCT2 PTGES3 RPLP2 TUBB1 ATP5MG PIP4P1 H2BC7 HSPA4L TMEM109 ATP5F1B
ATP5MK RARS1 TUBB4A EFTUD2 RPS28 EIF3H EEF1A1 TTC1 EIF4A2 IPO7 DNM1L CALM1 CEP57 RPL19 RPL23 CLTC MYO1E AHCY TFRC RAB21 ASPH GALK1 GNB1 SLC25A4 DLST
TRIP13 RANBP9 PDHB MCM4 DOCK8 DYNC1LI2 COPB2 TIMM13 MYH9 UBE3C KRT6A DHX15 PGRMC2 NDUFAF4 NDUFS7 COX5A DPYSL2 PLS3 SLC39A7 RAB14 YWHAQ MICOS13 AGPAT5 ALAD PSMC6
IKBKG EXOC5 LAGE3 RPS6KA2 ATAD3A PGRMC1 ALG1 IDH1 SDF2L1 LRRC59 ATP6V1A SSR1 SLC16A1 CAP1 ITGB2 SPTLC1 TNPO2 UBC CYFIP2 HIGD1A HSPA9 HSPH1 CAND1 YWHAZ RPL36
AIFM1 VPS35 SLC37A4 SERPINB8 FBXW11 TUBB8 TMEM205 EIF4A1 ATAD3C TUBB2A TNK2 EIF4G3 PKP2 MSH2 PPP1CB ACTN1 RUVBL1 UBB KRT5 ATP2B3 BAX AGK RNPEP ATL3 CDC37
USP15 PPP1CA CLTA YWHAB HSP90AB2P RPL26 NDUFA5 DNAJC9 RTN4 DPM1 TUBA1B PSMC4 DDOST TECR CDK1 SQOR LPCAT2 CTNNA1 VDAC2 MCM2 RPS4X TIMM50 IKBIP SLC25A6 NUP205
PRKAG1 GFPT1 CLPP CPT1A PHGDH MCM6 GART SF3B3 ALDH1L2 KPNB1 CUL3 RPL5 ACTG1 ATP5PF LETM1 PHB1 SCYL1 TUBA1C FN1 SLC25A5 PARP1 PRMT5 GRK3 SKP1 RPL29
ARCN1

Gene list: ATXN10
ataxin 10. This gene encodes a protein that may function in neuron survival, neuron differentiation, and neuritogenesis. These roles may be carried out via activation of the mitogen-activated protein kinase cascade. Expansion of a pentanucleotide repeat in an intronic region of this locus has been associated with spinocerebellar ataxia, type 10. Alternatively spliced transcript variants have been described.[provided by RefSeq, Nov 2009] (NCBI Entrez Gene Database, 25814)
Link: http://www.ncbi.nlm.nih.gov/gene/25814
